PMC7884824-table5.xlsx-Sheet1-Table S5 Direct Interactions Among Hub Nodes In The MCXZ Putative target-DM-related Gene Network DMPK
Homo sapiens, Enrichr library Rummagene kinases

Study: PMC7884824
Set type: gene sets mined from supplementary tables of open-access papers
Resource: https://rummagene.com/

Genes (80):
- GSTA1 (glutathione S-transferase alpha 1)
- DRD2 (dopamine receptor D2)
- PIK3R1 (phosphoinositide-3-kinase regulatory subunit 1)
- IGF1 (insulin like growth factor 1)
- SOD1 (superoxide dismutase 1)
- BRCA1 (BRCA1 DNA repair associated)
- COMT (catechol-O-methyltransferase)
- ADRB2 (adrenoceptor beta 2)
- GGT1 (gamma-glutamyltransferase 1)
- MMP9 (matrix metallopeptidase 9)
- GGT3P (gamma-glutamyltransferase 3 pseudogene)
- KRAS (KRas proto-oncogene, GTPase)
- ESR1 (estrogen receptor 1)
- GGTLC3 (gamma-glutamyltransferase light chain family member 3)
- SMAD4 (SMAD family member 4)
- NCOA1 (nuclear receptor coactivator 1)
- TP53 (tumor protein p53)
- NQO1 (NAD(P)H quinone dehydrogenase 1)
- CTLA4 (cytotoxic T-lymphocyte associated protein 4)
- GSTM4 (glutathione S-transferase mu 4)
- FOS (Fos proto-oncogene, AP-1 transcription factor subunit)
- FOXP3 (forkhead box P3)
- AR (androgen receptor)
- GSTA3 (glutathione S-transferase alpha 3)
- GRIN2B (glutamate ionotropic receptor NMDA type subunit 2B)
- LEP (leptin)
- ALB (albumin)
- GPX1 (glutathione peroxidase 1)
- GRIN2A (glutamate ionotropic receptor NMDA type subunit 2A)
- AKT1 (AKT serine/threonine kinase 1)
- HSP90AA1 (heat shock protein 90 alpha family class A member 1)
- PRKACA (protein kinase cAMP-activated catalytic subunit alpha)
- CDKN2A (cyclin dependent kinase inhibitor 2A)
- ATM (ATM serine/threonine kinase)
- ACE (angiotensin I converting enzyme)
- GSTA5 (glutathione S-transferase alpha 5)
- SLC6A4 (solute carrier family 6 member 4)
- INSR (insulin receptor)
- GSTP1 (glutathione S-transferase pi 1)
- ADIPOQ (adiponectin, C1Q and collagen domain containing)
- SLC2A2 (solute carrier family 2 member 2)
- LIPE (lipase E, hormone sensitive type)
- PRKCA (protein kinase C alpha)
- HPGDS (hematopoietic prostaglandin D synthase)
- CAV1 (caveolin 1)
- GSTO1 (glutathione S-transferase omega 1)
- HSP90AA4P (heat shock protein 90 alpha family class A member 4, pseudogene)
- STAT3 (signal transducer and activator of transcription 3)
- DRD1 (dopamine receptor D1)
- ACTB (actin beta)
- GGT2P (gamma-glutamyltransferase 2, pseudogene)
- HNF4A (hepatocyte nuclear factor 4 alpha)
- PGR (progesterone receptor)
- STAT1 (signal transducer and activator of transcription 1)
- GSTM1 (glutathione S-transferase mu 1)
- IL6 (interleukin 6)
- GGTLC1 (gamma-glutamyltransferase light chain 1)
- MGST1 (microsomal glutathione S-transferase 1)
- IGF1R (insulin like growth factor 1 receptor)
- AKT2 (AKT serine/threonine kinase 2)
- INS (insulin)
- GPX7 (glutathione peroxidase 7)
- GSTM2 (glutathione S-transferase mu 2)
- SLC2A4 (solute carrier family 2 member 4)
- TNF (tumor necrosis factor)
- PPARA (peroxisome proliferator activated receptor alpha)
- TH (tyrosine hydroxylase)
- GSTM3 (glutathione S-transferase mu 3)
- GAD2 (glutamate decarboxylase 2)
- HTR1A (5-hydroxytryptamine receptor 1A)
- SOD2 (superoxide dismutase 2)
- GSTA2 (glutathione S-transferase alpha 2)
- APOE (apolipoprotein E)
- IRS1 (insulin receptor substrate 1)
- GSR (glutathione-disulfide reductase)
- CYP1B1 (cytochrome P450 family 1 subfamily B member 1)
- GSTM5 (glutathione S-transferase mu 5)
- GGTLC2 (gamma-glutamyltransferase light chain 2)
- PPARG (peroxisome proliferator activated receptor gamma)
- GNAS (GNAS complex locus)
